Organism: Caenorhabditis elegans
Source: WormBase phenotype annotations

Genes whose perturbation gives this phenotype (1):
- unc-7 (Innexin;Innexin unc-7): (allele) WBPaper00047129

Further genes annotated to more specific terms (11):
plc-3, egl-2, lev-11, F16B3.4, tnt-3, tnt-2, unc-43, tnt-4, mup-2, unc-103, daf-2

Phenotype: spicule protraction variant
Any variation in the specific actions or reactions of the male that are associated with the protraction of the male copulatory spicules compared to control.
Identifier: WBPhenotype:0002443
Parent terms: is a spicule insertion defective
Child terms with annotated genes: spontaneous spicule protraction (9); sustained spicule protraction defective (3)
